# Mesenteric artery ischemia

Organism: Homo sapiens
Source: Enrichr library Rare Diseases AutoRIF Gene Lists
Set type: genes associated with a disease
Resource: https://amp.pharm.mssm.edu/geneshot/

Genes (146):
- AAAS (aladin WD repeat nucleoporin)
- ABO (ABO, alpha 1-3-N-acetylgalactosaminyltransferase and alpha 1-3-galactosyltransferase)
- ACE (angiotensin I converting enzyme)
- ADAMTS13 (ADAM metallopeptidase with thrombospondin type 1 motif 13)
- ADAR (adenosine deaminase RNA specific)
- ADM (adrenomedullin)
- ADO (2-aminoethanethiol dioxygenase)
- AGA (aspartylglucosaminidase)
- AGTR2 (angiotensin II receptor type 2)
- ALB (albumin)
- AMBP (alpha-1-microglobulin/bikunin precursor)
- ANG (angiogenin)
- APC (APC regulator of Wnt signaling pathway)
- ARC (activity regulated cytoskeleton associated protein)
- ASL (argininosuccinate lyase)
- ATM (ATM serine/threonine kinase)
- AVIL (advillin)
- BAD (BCL2 associated agonist of cell death)
- BAX (BCL2 associated X, apoptosis regulator)
- BCL2 (BCL2 apoptosis regulator)
- BCL2L1 (BCL2 like 1)
- BECN1 (beclin 1)
- C2 (complement C2)
- C3 (complement C3)
- C5 (complement C5)
- CA2 (carbonic anhydrase 2)
- CAD (carbamoyl-phosphate synthetase 2, aspartate transcarbamylase, and dihydroorotase)
- CASP3 (caspase 3)
- CASP6 (caspase 6)
- CASP8 (caspase 8)
- CASP9 (caspase 9)
- CAST (calpastatin)
- CCK (cholecystokinin)
- CCL2 (C-C motif chemokine ligand 2)
- CD14 (CD14 molecule)
- CD4 (CD4 molecule)
- CD68 (CD68 molecule)
- CHAT (choline O-acetyltransferase)
- CNP (2',3'-cyclic nucleotide 3' phosphodiesterase)
- COIL (coilin)
- CPM (carboxypeptidase M)
- CR2 (complement C3d receptor 2)
- CXCL1 (C-X-C motif chemokine ligand 1)
- CXCL2 (C-X-C motif chemokine ligand 2)
- CXCR1 (C-X-C motif chemokine receptor 1)
- CYBB (cytochrome b-245 beta chain)
- DAO (D-amino acid oxidase)
- ECD (ecdysoneless cell cycle regulator)
- EFS (embryonal Fyn-associated substrate)
- EGF (epidermal growth factor)
- EGFR (epidermal growth factor receptor)
- EPO (erythropoietin)
- F2 (coagulation factor II, thrombin)
- F7 (coagulation factor VII)
- FABP7 (fatty acid binding protein 7)
- FAS (Fas cell surface death receptor)
- FGF1 (fibroblast growth factor 1)
- FGF2 (fibroblast growth factor 2)
- FGG (fibrinogen gamma chain)
- FRY (FRY microtubule binding protein)
- GALT (galactose-1-phosphate uridylyltransferase)
- GAN (gigaxonin)
- GCA (grancalcin)
- GDA (guanine deaminase)
- GPT (glutamic--pyruvic transaminase)
- GRP (gastrin releasing peptide)
- GSK3B (glycogen synthase kinase 3 beta)
- HBEGF (heparin binding EGF like growth factor)
- HEBP1 (heme binding protein 1)
- HGF (hepatocyte growth factor)
- HIF1A (hypoxia inducible factor 1 subunit alpha)
- HMGB1 (high mobility group box 1)
- HMOX1 (heme oxygenase 1)
- HP (haptoglobin)
- IAPP (islet amyloid polypeptide)
- ICAM1 (intercellular adhesion molecule 1)
- IKBKB (inhibitor of nuclear factor kappa B kinase subunit beta)
- IL10 (interleukin 10)
- IL11 (interleukin 11)
- IL13 (interleukin 13)
- IL17C (interleukin 17C)
- IL18 (interleukin 18)
- IL6 (interleukin 6)
- KARS1 (lysyl-tRNA synthetase 1)
- KIT (KIT proto-oncogene, receptor tyrosine kinase)
- KLHL27 (kelch like family member 27)
- KY (kyphoscoliosis peptidase)
- LCN2 (lipocalin 2)
- LPO (lactoperoxidase)
- LTB (lymphotoxin beta)
- MAK (male germ cell associated kinase)
- MAL (mal, T cell differentiation protein (MAL blood group))
- MAPK8 (mitogen-activated protein kinase 8)
- MARS1 (methionyl-tRNA synthetase 1)
- MFGE8 (milk fat globule EGF and factor V/VIII domain containing)
- MIP (major intrinsic protein of lens fiber)
- MKI67 (marker of proliferation Ki-67)
- MLN (motilin)
- MPO (myeloperoxidase)
- MSC (musculin)
- MSN (moesin)
- MTOR (mechanistic target of rapamycin kinase)
- MYD88 (MYD88 innate immune signal transduction adaptor)
- NFE2L2 (NFE2 like bZIP transcription factor 2)
- NMS (neuromedin S)
- NODAL (nodal growth differentiation factor)
- NOS1 (nitric oxide synthase 1)
- NOS2 (nitric oxide synthase 2)
- NOS3 (nitric oxide synthase 3)
- PAH (phenylalanine hydroxylase)
- PCNA (proliferating cell nuclear antigen)
- PDCD1 (programmed cell death 1)
- PI3 (peptidase inhibitor 3)
- PIP (prolactin induced protein)
- POLE (DNA polymerase epsilon, catalytic subunit)
- POMC (proopiomelanocortin)
- POR (cytochrome p450 oxidoreductase)
- PTGS2 (prostaglandin-endoperoxide synthase 2)
- RAN (RAN, member RAS oncogene family)
- RB1 (RB transcriptional corepressor 1)
- RELA (RELA proto-oncogene, NF-kB subunit)
- REN (renin)
- RHO (rhodopsin)
- SACS (sacsin molecular chaperone)
- SERPING1 (serpin family G member 1)
- SHC1 (SHC adaptor protein 1)
- SIRT1 (sirtuin 1)
- SLC5A1 (solute carrier family 5 member 1)
- SRC (SRC proto-oncogene, non-receptor tyrosine kinase)
- SRI (sorcin)
- SRL (sarcalumenin)
- SST (somatostatin)
- SSTR2 (somatostatin receptor 2)
- STAT3 (signal transducer and activator of transcription 3)
- TERT (telomerase reverse transcriptase)
- TG (thyroglobulin)
- TGFB1 (transforming growth factor beta 1)
- TLR2 (toll like receptor 2)
- TLR4 (toll like receptor 4)
- TNF (tumor necrosis factor)
- TRAF6 (TNF receptor associated factor 6)
- TTPA (alpha tocopherol transfer protein)
- VAPA (VAMP associated protein A)
- VIP (vasoactive intestinal peptide)
- VWF (von Willebrand factor)
- ZAN (zonadhesin)
